eisosome assembly
Aspergillus nidulans FGSC A4, Gene Ontology annotations

The aggregation, arrangement and bonding together of a set of components to form an eisosome, a cell part that is composed of the eisosome membrane and eisosome filaments. The eisosome membrane, also called the MCC domain, is a furrow-like plasma membrane sub-domain with associated integral transmembrane proteins. The eisosome filaments form a scaffolding lattice on the cytoplasmic face of the membrane.

Identifier: GO:0070941
Parent terms: is a cellular component assembly
Aspect: biological process
Evidence codes: IBA biological aspect of ancestor; IDA direct assay

Genes annotated directly (5):
- ANIA_08422 (MARVEL domain-containing protein): involved in, IBA
- ANIA_07683 (MARVEL domain-containing protein): involved in, IBA | acts upstream of or within, IDA PMID:26468899
- ANIA_03931 (protein pilB): involved in, IBA
- ANIA_05217 (lipid-binding protein pilA): involved in, IBA | acts upstream of or within, IDA PMID:26468899
- ANIA_05764 (uncharacterized protein): involved in, IBA
